Disease: osteogenesis imperfecta type 12
Species: Mus musculus
Database: Alliance of Genome Resources disease annotations
Description: An osteogenesis imperfecta that has material basis in mutation in the SP7 gene on chromosome 12q13.
Identifier: DOID:0110348
Synonyms: OI12; OI, TYPE XII; Osteogenesis Imperfecta, Type XII
Parent terms: is a autosomal recessive disease; is a osteogenesis imperfecta
Evidence codes: IEA electronic annotation

Associated genes (1):
- Sp7 (Sp7 transcription factor 7): implicated via orthology, IEA based on SP7 (Hsa)
